histone H1 reader activity
Rattus norvegicus, Gene Ontology annotations

A histone reader that specifically binds either to an unmodified histone H1 or a form modified by a post-translational modification on a specific residue. The most common PTMs on histones are methylation, acetylation and phosphorylation.

Identifier: GO:0140128
Parent terms: is a histone reader activity
Child terms with annotated genes: histone H1K26me1 reader activity (4); histone H1K26me2 reader activity (4)
Aspect: molecular function
Evidence codes: ISO sequence orthology

Genes annotated directly (1):
- L3mbtl1 (L3MBTL histone methyl-lysine binding protein 1): enables, ISO

Further genes annotated to more specific terms (3):
- Cbx3 (chromobox 3)
- Cbx5 (chromobox 5)
- Cbx1 (chromobox 1)
